NEURODEGENERATION, INFANTILE-ONSET, BIOTIN-RESPONSIVE
Homo sapiens, Rat Genome Database disease ontology annotations

An autosomal recessive disorder characterized by onset of developmental regression with loss of early motor and cognitive milestones in the first year of life. Affected individuals show growth retardation with decreasing head circumference and poor feeding. Brain imaging shows cerebral, cerebellar, and brainstem atrophy and thin corpus callosum.

Identifier: DOID:9001105
Synonyms: infantile-onset biotin-responsive neurodegeneration; NERIB; SODIUM-DEPENDENT MULTIVITAMIN TRANSPORTER DEFICIENCY SMVT DEFICIENCY
Parent terms: is a neurodegenerative disease
Evidence codes: IAGP association of genotype and phenotype

Genes annotated directly (1):
- SLC5A6 (solute carrier family 5 member 6): IAGP from ClinVar; IAGP from OMIM; IAGP from ClinVar PMID:25741868; 1 more
